Cell type: m-Pericyte, Testis
Species: Homo sapiens
Database: CellMarker 2.0
Papers: Single-Cell RNA Sequencing of Human, Macaque, and Mouse Testes Uncovers Conserved and Divergent Features of Mammalian Spermatogenesis. Developmental cell 2020 (PMID 32504559)
Tissue: Testis
Condition: normal

Marker genes (5):
- ADIRF (adipogenesis regulatory factor): experiment (PMID 32504559)
- TAGLN (transgelin): experiment (PMID 32504559)
- MYL9 (myosin light chain 9): experiment (PMID 32504559)
- CRIP1 (cysteine rich protein 1): experiment (PMID 32504559)
- MCAM (melanoma cell adhesion molecule): experiment (PMID 32504559)
